# nucleotide-excision repair factor 3 complex

Organism: Sus scrofa
Source: Gene Ontology annotations
Aspect: cellular component
Evidence codes: IBA biological aspect of ancestor

One of several protein complexes involved in nucleotide-excision repair; possesses endodeoxynuclease and DNA helicase activities. In S. cerevisiae, it is composed of Rad2p and the core TFIIH-Ssl2p complex (core TFIIH is composed of Rad3p, Tfb1p, Tfb2p, Ssl1p, Tfb4p and Tfb5p. Note that Ssl2p is also called Rad25p).

Genes annotated directly (3):
- BIVM (basic, immunoglobulin-like variable motif containing): part of, IBA
- ERCC3 (ERCC excision repair 3, TFIIH core complex helicase subunit): part of, IBA
- ERCC5 (ERCC excision repair 5, endonuclease): part of, IBA

Identifier: GO:0000112
Synonyms: NEF3 complex
Parent terms: is a nucleotide-excision repair complex
